Organism: Caenorhabditis elegans
Source: WormBase anatomy annotations

Genes expressed here (24):
- ceh-13 (Homeobox protein ceh-13): WBPaper00002941; WBPaper00003508; WBPaper00005094
- ceh-16 (Homeobox protein engrailed-like ceh-16): WBPaper00024903
- ceh-43 (Homeobox domain-containing protein;Homeobox protein ceh-43): WBPaper00004947
- cnd-1 (Neurogenic differentiation factor 1): WBPaper00004409; WBPaper00031983
- egl-18 (Putative transcription factor egl-18): WBPaper00004833
- elt-6 (Transcription factor elt-6): WBPaper00004833
- glp-1 (glp-1/Notch intracellular domain): WBPaper00001941
- hcp-3 (Histone H3-like centromeric protein hcp-3): uncertain, WBPaper00005281
- inx-3 (Innexin-3): WBPaper00005835
- mes-3 (Polycomb protein mes-3): WBPaper00005019
- mrg-1 (Mortality factor related protein 1): WBPaper00028985
- nhr-2 (Nuclear hormone receptor family member nhr-2): WBPaper00002779
- plp-1 (Transcriptional activator plp-1): WBPaper00032400
- ref-1 (Regulator of fusion ref-1): WBPaper00027000
- scc-1 (Sister chromatid cohesion protein 1): WBPaper00005937
- sdz-33 (F-box associated domain-containing protein sdz-33): WBPaper00024645
- sdz-36 (SKN-1 Dependent Zygotic transcript): WBPaper00024645
- sdz-4 (F-box domain-containing protein): WBPaper00024645
- sun-1 (Sun domain-containing protein 1): WBPaper00006526
- tbx-37 (T-box protein 37): WBPaper00013403
- tbx-38 (T-box protein 38): WBPaper00013403
- tbx-8 (T-box transcription factor tbx-8): WBPaper00006477
- tbx-9 (T-box transcription factor tbx-9): WBPaper00006477
- unc-40 (Netrin receptor unc-40): WBPaper00002571

Structure: ABarpp
embryonic cell
Identifier: WBbt:0006046
Parent terms: is a embryonic cell
